Organism: Homo sapiens
Source: DisGeNET, all sources
Class: Neoplastic Process

Score below 0.1, mostly text-mined (11):
- BCL2 (BCL2 apoptosis regulator)
- MYC (MYC proto-oncogene, bHLH transcription factor)
- BAX (BCL2 associated X, apoptosis regulator)
- BCL6 (BCL6 transcription repressor)
- CASP3 (caspase 3)
- IL6ST (interleukin 6 cytokine family signal transducer)
- ITGAX (integrin subunit alpha X)
- GNE (glucosamine (UDP-N-acetyl)-2-epimerase/N-acetylmannosamine kinase)
- TP53 (tumor protein p53)
- LRPPRC (leucine rich pentatricopeptide repeat containing)
- SHCBP1 (SHC binding and spindle associated 1)

Disease: Burkitt-like lymphoma
UMLS: C1368771
